Organism: Homo sapiens
Source: Harmonizome dataset GeneSigDB Published Gene Signatures
Set type: PubMedID
Association: gene-PubMedID associations by PubMedID of publication reporting gene signature
Measurement: association by data aggregation

Genes (81):
DNAJC9 UBE2C CDCA8 HJURP PRKX RUBCN DESI1 UGGT1 HPCAL1 STK24 HAUS7 AQP9 TMEM132A ORC6 E2F1 CEP55 NEIL3 BUB1 LAD1 SPAG5 HLA-F CCNE1 FUT3 DNA2 MKI67
CENPA DDX39A CDK1 APOE CFLAR ADAM17 PSMD12 LRP8 PLA2G2D MELK KIFC1 SLC16A3 BLM PRC1 TPX2 PNP GALNT14 FANCI IGHV3-9 SLC15A1 GJB3 PIM2 ISG20 KPNA2 SLC7A5
NUSAP1 PDXK S100A8 ESPL1 APOBEC3B RNASEH1 CRLF3 EZH2 JPT1 CDK16 CHEK1 TRIP13 ZWINT DHCR7 CHST11 LMNB1 BORA SHCBP1 CCNA2 GTSE1 RRM2 SEL1L3 GGTLC1 PKMYT1 KNTC1
SPCS3 IGHV3-21 CCL18 RFWD3 MCM5 IGF2R

Gene list: 18425577-TableS3c
Study: PMID:18425577
Link: http://genesigdb.org/genesigdb/signaturedetail.jsp?signatureId=18425577-TableS3c
